Organism: Homo sapiens
Source: Probes & Drugs

Targets (4):
- APBA1 (amyloid beta precursor protein binding family A member 1): biochemical pActivity 4.62
- CACNA1B (calcium voltage-gated channel subunit alpha1 B): biochemical pActivity 4.62
- KMT2A (lysine methyltransferase 2A): biochemical pActivity 4.43
- MEN1 (menin 1): biochemical pActivity 4.43

Compound: PD229179
